Organism: Drosophila melanogaster
Source: Alliance of Genome Resources disease annotations
Evidence codes: IEA electronic annotation

Associated genes (1):
- Drp1 (Dynamin related protein 1): implicated via orthology, IEA based on DNM1L (Hsa)

Disease: optic atrophy 5
An optic atrophy characterized by degeneration of retinal ganglion cells resulting in slowly progressive visual loss with variable onset from the first to third decades that has material basis in heterozygous of mutation in DNM1L on chromosome 12p11.21.
Identifier: DOID:0111438
Synonyms: OPA5
Parent terms: is a autosomal dominant disease; is a Hereditary Optic Atrophies
